# bacterial microcompartment

Organism: Escherichia coli K-12
Source: Gene Ontology annotations
Aspect: cellular component
Evidence codes: IBA biological aspect of ancestor; IEA electronic annotation; ISS sequence or structural similarity

An organelle found in bacteria consisting of a proteinaceous coat containing metabolic enzymes whose purpose is the sequestration or concentration of metabolites and which has the appearance of a polygonal granule by electron microscopy.

Genes annotated directly (2):
- eutS (putative ethanolamine catabolic microcompartment shell protein EutS): is active in, IBA | located in, IEA
- eutM (putative ethanolamine catabolic microcompartment shell protein EutM): located in, IEA; ISS

Genes annotated directly: located in, IEA (7):
eutA, eutK, eutT, eutB, eutN, eutC, eutL

Genes annotated directly: located in, ISS; IEA (4):
- eutE (acetaldehyde dehydrogenase (acetylating) EutE)
- eutG (putative alcohol dehydrogenase EutG)
- eutP (putative ethanolamine utilization acetate kinase EutP)
- eutQ (putative ethanolamine utilization acetate kinase EutQ)

Further genes annotated to more specific terms (1):
- yoeF (putative uncharacterized protein YoeF)

Identifier: GO:0031469
Parent terms: is a intracellular membraneless organelle
Child terms with annotated genes: ethanolamine degradation polyhedral organelle (7); propanediol degradation polyhedral organelle (1)
